prostatic hypertrophy
Homo sapiens, DISEASES (Jensen lab), experiments channel; confidence from 1 to 5

Increase in constituent cells in the PROSTATE, leading to enlargement of the organ (hypertrophy) and adverse impact on the lower urinary tract function. This can be caused by increased rate of cell proliferation, reduced rate of cell death, or both.

Identifier: DOID:11132
Synonyms: benign prostatic hyperplasia; benign prostatic hypertrophy; prostatic hyperplasia
Parent terms: is a prostate disease

Genes annotated directly: confidence 1, TIGA (42):
BET1L, SLC35E3, RIC8A, CAMK4, H2AC14, NREP, CTAGE1, H2BC14, H2AC16, GATA6, H3C11, SCGB1C1, RNASEH2B, HNF1B, H4C12, H1-5, SIRT3, CIMAP1A, H3C12, PGGHG, EBLN1, MACROH2A1, IFITM5, H2BC15, NUP107,
DDX52, PSMD13, H4C11, TBX3, H4C13, H2BC17, H2AC13, H2AC15, BCL11A, RAP1B, H2AC17, MDM2, H2BC13, STARD4, NLRP6, H3C10, LAMA5

Genes annotated directly: confidence 2, TIGA (12):
CABLES2, CLPTM1L, DLEU7, DNAJC1, GATA5, RBBP8NL, RPS21, SLC6A18, SLC6A19, SLC6A3, TERT, WDR11
